normal meiotic sister chromatid cohesion at centromere
Schizosaccharomyces pombe, PomBase single-locus phenotype annotations

A cellular process phenotype in which cohesion between sister chromatids is normal (i.e. indistinguishable from wild type) at the centromeric regions during meiosis.

Identifier: FYPO:0004667
Synonyms: normal meiotic sister chromatid cohesion, centromeric; normal sister chromatid cohesion at centromere during meiosis
Parent terms: is a normal meiotic cell cycle process
Child terms with annotated genes: normal meiotic sister chromatid cohesion at centromere during meiosis I (2)

Genes whose perturbation gives this phenotype (4):
- rec11 (meiotic cohesin complex STAG protein Rec11): rec11-5A (amino_acid_mutation, Not assayed or wild type, microscopy) PMID:25579976; rec11-5D (amino_acid_mutation, Not assayed or wild type, cell growth assay) PMID:25579976
- nup132 (nucleoporin, WD repeat Nup132): nup132delta (deletion, microscopy) PMID:26483559
- cds1 (replication checkpoint kinase cds1): cds1delta (deletion, microscopy) PMID:34851403
- rec12 (DNA topoisomerase type II (DSB-forming) Rec12/Spo11): rec12delta (deletion, microscopy) PMID:21920317

Further genes annotated to more specific terms (2):
psm3, sgo1
